endopeptidase regulator activity
Macaca mulatta, Gene Ontology annotations

Binds to and modulates the activity of a peptidase, any enzyme that hydrolyzes nonterminal peptide bonds in polypeptides.

Identifier: GO:0061135
Parent terms: is a peptidase regulator activity
Child terms with annotated genes: endopeptidase inhibitor activity (185); endopeptidase activator activity (23)
Aspect: molecular function
Evidence codes: IEA electronic annotation

Genes annotated directly (1):
- ABCA2 (ATP binding cassette subfamily A member 2): enables, IEA

Further genes annotated to more specific terms (206):
LOC714514, IGFBPL1, WFDC2, SLCO2A1, APLP2, SERPINE2, FETUB, CFLAR, BIRC7, FSTL5, SLCO1A2, A0A1D5QE29, LTF, C6, PSMF1, SPINK2, SPINLW1, SPINT4, SPINK8, CSTL1, MALT1, SLCO4C1, CST8, NCSTN, SERPINF1,
SLCO2B1, BIRC6, AIM2, CAPN2, CST6, LOC722294, WFDC13, SERPINA10, LOC718594, SERPINF2, BIN1, SERPIND1, LOC701920, SERPINA12, PSME1, CST5, CST3, SERPINH1, SPOCK1, ITIH1, WFDC9, SPINT1, RECK, LOC713135, A0A1D5QEU7,
APH1B, SERPINB10, CFI, SLCO1C1, BST2, NLRC4, CRIM1, C4B, WFDC10B, SPINT2, ITIH6, SPINK4, LOC701315, WFDC11, SERPINA4, SERPINE1, SERPING1, AHSG, LOC713067, ITIH4, LOC702046, TIMP4, GAPDH, BAD, SPINK5,
RARRES1, SERPINB7, FSTL3, LOC106994543, PTTG1, AGT, SLCO4A1, WFDC5, CPAMD8, SERPINI1, NAIP, LOC701220, WFDC8, LOC712306, SMR3A, NLRP1, SLCO5A1, NLRP7, PSMD14, SPINT3, OPRPN, HTRA3, CAST, PRNP, TFPI,
CST9L, FSTL1, WFIKKN2, SERPINC1, HTRA4, CRB2, LOC718576, LXN, SPINK9, AMBP, SERPINE3, LOC721200, TIMP2, APH1A, SERPINB5, CSTA, CST12, SERPINA11, TIMP3, UCHL5, SERPINA5, ANXA2, SERPINB2, WFDC10A, SERPINB8,
SFRP2, WFDC12, SLPI, LOC106995530, SLCO1B1, SERPINA6, PYCARD, SPOCK3, SORL1, TMEFF1, PI3, C5, KNG1, XIAP, SPINK6, MEN1, SERPINB13, SLCO3A1, SERPINB1, NRDC, SERPINB6, KAZALD1, HRG, LGMN, SERPINA7,
SERPINA1, SPINK1, VSIR, HTRA1, PCSK1N, CST7, ROCK2, PSENEN, ITIH2, AGRN, SMOC2, SPINK14, TFPI2, PAPLN, TMEFF2, A2M, C3, COL6A3, APP, LOC693357, ITIH5, LOC716834, LOC722305, SERPINB12, CST11,
SPINK7, SPOCK2, COL28A1, SNCA, FURIN, SLCO1B3, CSTB, SPINK13, CSN2, SERPINB11, LOC723314, PSME3, FSTL4, IGFBP7, SERPINA3, TIMP1, ITIH3, SPARC, LOC703642, SERPINB9, CD109, SLCO6A1, A2ML1, FST, SMOC1,
SERPINA9, SPARCL1, USP14, SMR3B, THBS1, WFIKKN1
